ZNF511 (zinc finger protein 511) (part 2 of 2)
Homo sapiens, GTRD 20.06

Method: at least one ChIP-seq meta-cluster of the factor in the promoter, -1000 to +100 bp from the transcription start site

Bound genes, continued:
FNDC3B, HNF1A-AS1, ENSG00000262587, CDKN2AIP, TTC33, SETD4, ALDOA, DGKE, AC010336.1, SLCO4A1, EEF1A1, ANKEF1, GPR108, MXRA8, AKIRIN2, LOC101929698, NAA25, CERS2, SRSF11, REV3L, PDLIM7, SHANK2, TOX4, LINC00853, PA2G4,
DYNC2I2, TADA1, MIR2113HG, ENSG00000100101, ENSG00000154874, DCAF16, TRDMT1, AARSD1, SPRYD7, LOC124905134, ALG8, H2AC20, ENSG00000270344, FUS, DCUN1D5, ZFR, DDX55, ZKSCAN8, ATG7, LIMD1, BATF2, ENSG00000243024, PTCH1, ZNF528, ENSG00000124224,
NUP42, RPS3A, UBQLN4, EEA1, CIMIP2B, ERN1, TRPC4AP, CCDC13-AS1, ZBTB40, HERC5, GMPS, GCFC2, LINC02482, OAZ3, KCTD11, SDK2, TAS1R1, UCK1, NPPB, ENSG00000270419, WDR83OS, CNTNAP5, SNORD118, AMBP, ELOVL1,
ENSG00000258325, NEDD9, PRANCR, H6PD, ENSG00000226580, TBC1D25, PELATON, LOC105369728, AC067930.1, MXRA7, ATN1, METTL21A, ENSG00000196295, TBL2, KLF10, C6orf89, RUVBL1, PPCDC, MTF2, FILIP1L, PEDS1, ENSG00000261514, HRH3, ENSG00000257800, SORD2P,
ZNF341-AS1, CYP2W1, NELFB, RNU2-63P, FAAP20, TLCD1, FOXO3, AL023806.1, STIM2, RAB7A, SNORD33, ITGA7, ZCWPW1, ODAD3, ENSG00000263809, COMT, PLEKHJ1, ZFYVE27, ENSG00000280400, CLUH, ACSM2B, MRPS35, SEC13, PRMT5-DT, MAGOH,
CRK, ENSG00000238150, IPO8, THOC2, NKAIN1, THAP5, MMAB, SMC3, TDRD7, PFKFB2, ODAM, DLG5, GET1, AC009093.4, WBP1, GM2A, NOMO3, ABLIM1, STAU1, PIM3, SLC9A5, NOB1, ALG11, LOC101929488, TRIM24,
ENSG00000180385, SDHAF3, LHFPL5, RN7SK, ENSG00000259699, RBBP5, SNORD32A, ENSG00000273179, CARS2, SCAP, TMT1B, ZNF529-AS1, CXXC1, AP001160.3, ENSG00000260430, MIR4734, GRM1, AFF4-DT, SLC25A12, SCAF8, EDEM1, SPC25, DEAF1, OPA1, CFLAR,
ENSG00000223768, TMC6, C2CD4A, SH3GLB1, PGP, PGRMC2, MAVS, FGFR2, RARS1, SCNN1A, ENSG00000197099, FXN, CUL3, ATP5MK, ARHGAP22, AC015813.1, MHENCR, INHBE, PARP1, ASB6, EIF3L, KDM3B, FAM8A1, PRKCE, PCGF2,
MTF1, FAM149B1, CIAPIN1, ZC3H3, AQP10, ENSG00000231113, AC007029.1, ZNRF1, ENSG00000267036, SNX1, EPG5, MAP3K13, LONRF1, DCXR, RNF121, RPS26, RHOG, ARPC1A, DPY30, LINC03009, ATP5F1A, SPMIP6, OPLAH, TRAK2, VIRMA,
RPL26L1, MAP3K11, DCP2, ENSG00000269303, STOML2, SLC38A12, LOC124900204, LINC01586, ENSG00000267334, SCG2, IL4I1, DBI, ENSG00000273155, UCHL3, CASP2, IRF1, PAIP1, NHERF2, ZBED6, CSTF3-DT, LINC00680, POLR3C, PCK2, ZNF584, DOLK,
ECSIT, RIOX1, SSR3, LAP3, MED20, FAM135B, WDR41, IFT56, VCPKMT, DOCK6, ST3GAL1, AREL1, POLR2B, POLG, PXN, DXO, RPL4P6, RFESD, DHX15, SRGAP1, GALNT4, ADRA1D, PIERCE1, TMEM132A, DHRS2,
PNMT, SCRIB, DMAP1, TSSK6, BMS1P4-AGAP5, OSMR, ECE2, CCDC90B, PSMD11, ENSG00000166848, FBLN1, AOC2, CCDC102B, TPD52L2, NFAT5, DEPDC7, GNE, AC142472.1, APOH, LACTB, CYGB, FKRP, ZNF706, MIR7-3HG, DYNC2I1,
PPIAP68, SYF2, RNF41, AC245014.3, EXOC3L4, INPP5D, UBP1, ENSG00000258527, RND2, RRS1-DT, AL121906.1, PRPF18, TASOR2, ENSG00000261349, SARAF, WDR59, USP24, NSMCE2, CCDC121, MRI1, KIF5B, PDS5A, ZNF432, KIF2A, ZNF319,
LETMD1, MAPK11, RAB11FIP3, COPS4, EMC1-AS1, CDC14B, UXS1, CNOT2, COL4A6, DDX46, CABIN1, GABPB1, CHIT1, FAM151B, GGT7, MRPL27, AC132872.1, STX18-AS1, LOC124901405, ZNF528-AS1, SUGP2, TMED3, CES2, RANBP1, DDX49,
AC012506.2, UQCRQ, SBNO2, CZIB, RPTOR, BCORL1, GNL3, UHRF2, LBHD1, ENSG00000235663, AC006960.3, CEP295, ENSG00000253882, ZNF385A, SLC30A9, SNORD25, PRMT7, RARS2, COMMD9, NUP133, NUMA1, NUBP1, GLDC, ENSG00000261348, MSL1,
ENSG00000267280, ATP13A2, BMP2K, CHMP4B, CREB1, PTPRG, PPA1, TMEM101, AC011466.1, NET1, RAF1, RNU6-323P, EPRS1, ZBTB18, NRP1, ENSG00000280440, EFNA3, METTL2A, AGL, LOC102724087, HHATL-AS1, DNAJC24, ORC5, LINC00485, GINS1,
ENSG00000278050, GTPBP1, ZNFX1, WASHC2A, ENSG00000186448, SERTAD1, MPST, LMBR1, ENSG00000273701, NEU4, ATP1B1, IFI30, ACOX2, PSIP1, EIF1B, USP45, SNORA26, NEO1, SCAMP1, ESAM, FHL2, CCNYL1, ENSG00000243225, PDSS1, NFYA,
C1orf105, RASGRF1, DRD3, R3HDM2-DT, ADH4, ENSG00000255234, SF3A2, ACTG1, CALM1, ST20-MTHFS, NOL6, ENSG00000280166, ZSCAN16-AS1, TMEM179B, RPS2P46, AS3MT, DNAJB12, SLC2A1-DT, NUP62, BCL6, ENSG00000256632, TCF3, ACTB, THUMPD1, ARHGAP5,
RPS28, NUCB1, AC012358.3, PLCD1, ENSG00000276784, EARS2, TYW5, CTXN2, ARHGAP45, STAM, AXIN1, ARID1A, ICAM1, ENSG00000264488, ZNF569, AP3M2, CPNE1, RBM34, PPP1R9B, THOC1, AL590787.1, AKAP11, TBC1D22A, STX10, ZNF669,
PMPCA, RHOBTB3, PEX5, TMED5, U2SURP-AS1, STUB1, ZFAND6, PRKAG1, AL513211.1, USP39, ACSS2, FAM13A, TUBGCP3, PRORSD1P, MOK, HIKESHI, AC254629.1, PDZK1, C1QTNF6, ITGA2B, DGKD, CYB5R4, IFNGR1, CCDC43, SOCS5,
CPSF1, CXCL17, ENSG00000214189, TXN2, SSTR5-AS1, MRPL35, NR4A1, BIRC5, FCGRT, PDXDC1, TUBA3FP, MED23, ZBTB14, GET4, ENSG00000274760, TTC23L, ADSS2, MPC1, MIR3180-4, RPS25, MCCC1, KRI1, CCL20, NABP2, MYL6,
PIK3R3, RAP1GAP, SDCBP2, SCAMP1-AS1, ZNF572, ENSG00000260285, POFUT3, CRYBB2P1, RAB27A, CEP55, LDLR, SH3BGRL3, PNRC2, TXNRD2, MORC2, LINC01003, MAPKBP1, TRIM33, ENTPD5, TOMM34, ENSG00000181222, AL034428.1, PLXNB1, LOC124904613, GABRE,
ALG6, GTF2IP4, SEC62, AC008440.3, BAZ1A-AS1, ALS2, BAX, RAB4A, HMG20B, TMED2, SNX27, SAMD15, ZNF189, AL136141.1, TCAIM, ZNF248, RNU4ATAC18P, UBR2, COMMD2, COMMD8, VPS28, TRMU, CAMLG, COX18, OSER1-DT,
HUS1, KIF21A, NDUFA7, CEP57, ARPC2, MAPK13, NAT9, SLC52A2, PCGF5, HPCAL1, RNU1-38P, ABCE1, EFNA1, RASIP1, AC016257.1, ENSG00000249540, EMC3, GPR39, CRKL, ANXA4, PSME4, CCDC92, B3GNT2, ENSG00000260778, ENSG00000267699,
MYDGF, APOBEC3C, MIDEAS, PREX1, CCDC83, PROX1-AS1, DLX6, AADACP1, MAPK6-DT, KAT2A, AL139120.1, ZBTB34, OAZ2, LCN15, CFAP276, IGLV1-47, NHERF1, ZNF24, ENSG00000232104, HS3ST3B1, KDM6A, C4BPA, ENSG00000259522, POLR3K, CORO1A,
ARSK, FAM169A, FGFR4, CIAO2B, AL035427.1, AGPAT3, SCAMP5, ANAPC4, TTL, ENSG00000220804, PRRG2, TAFA2, RREB1, CDK3, MRPS12, SSBP2, DDX41, JMJD1C, AC017083.1, ADGRF3, EAF2, ENPP3, HERPUD2-AS1, NAA15, TFDP1,
AP002761.2, BICRAL, ADSL, RFX1, IFT74-AS1, ENSG00000275161, LAMB2, USH1G, PGRMC1, CTNNB1, APOC3, OVCA2, SH2B1, EBNA1BP2, INTS3, AQR, ENSG00000178882, VARS2, JPX, TYMP, MREG, POM121, COX10-DT, CCDC34, SINHCAF,
MXD1, SCAPER, SERP1, KATNBL1, RBM39, WDR11-DT, SCARNA16, AC020891.2, HEATR1, LINC01623, ACOT7, GSR, CKLF, ZNF217, HACE1, RPL37A-DT, GRAMD4, CASP3, EVA1A-AS, HNRNPL, DHFR2, AL445190.1, LINC01820, ENSG00000283352, PTPN23,
FRG1BP, HSD3B7, ARHGEF39, SMAD4, HES1, NFE2L1, RCN1, ENSG00000245958, TXLNA, RALGAPB, ENSG00000283245, ENSG00000206417, ENSG00000227262, BTG2, MYO19, FADS1, SMAD5, MEX3D, GBA1, MXD4, C17orf67, UBL3, ZNF296, HACL1, GRAMD1A,
TFIP11-DT, SARM1, POLR1G, TMEM260, CCPG1, RNF111, FERMT2, SLC1A5, AKAP10, CSMD3, COMMD5, EXOG, OGDHL, AC114956.1, C20orf204, LINC01775, MRFAP1L2, C6orf120, NDUFB3, BLOC1S1, CUL7, LINC01322, AC015802.5, RPP21, TNRC6A,
SRPRA, HEMK2, HSCB, ENSG00000182621, CCL15, TSPEAR-AS1, RCC1L, SHOC1, GTF2F2, ALKBH4, IPO13, ZNF554, FAM117B, TSSC4, GPN1, UNC45A, WASHC5, DUSP11, PRXL2B, LOC100996437, RFC3, NDUFB7, NKAIN4, HOMER1, BRIP1,
SUPT20H, ZNF383, CLK2, BCL2L12, ZDHHC4, CDPF1, ENSG00000278013, ANAPC11, ATP6V0C, GGA2, MTERF1, PGS1, STRIP1, ETFRF1, DSTYK, MATN1-AS1, ITFG2, KCNAB2, SRP72, XPR1, YPEL3, AHSG, VWC2L, UHRF1, SLC27A2,
ENSG00000234350, TNRC6C-AS1, IQCB1, RNY4P10, FTH1, ZBBX, LTBP3, ENSG00000268744, MAFTRR, OBSL1, NF1, INO80B, TBCD, CCZ1P1, RFC5, CENPU, PPM1N, LSAMP, C19orf25, MEAF6, BTBD1, LRRD1, ENSG00000245468, ZNF321P, KRT19,
HMOX2, AC012485.1, ANXA9, TRMT11, HEXIM1, RSRP1, RBBP4, ZNF771, TNFRSF21, KLC1, IGFL4, ZNF416, CCDC88B, PDHX, XPO4, COXFA4, SANBR, FAM237A, TCEA2, SLC16A5, LOC100130612, PDE8A, CHFR, RPS4Y1, PLAG1,
ZNF746, KRT7-AS, MLLT1, C5orf34, EHHADH, DHDDS, TTC3, BFAR, YBX3, CASTOR3P, ENSG00000256100, TMEM140, FBXL17, FBXO2, MRPL55, ZBED5, VPS25, AC211476.2, F10, ITPRID2, RAD9A, SYNRG, SNHG5, ETV6, ADAM29,
UBR7, IP6K2, GTF2H2C, NR1H2, SNRPC, SOX9, EXTL2, ZNF326, PEF1, APPBP2, CKS2, CCT7, SNHG3, COASY, SOCS6, ZFP36, SDHAP2, FEM1B, PARK7, Z82244.2, LINC01140, PGBD5, GRPEL2, GRIN3B, AC026202.2,
EIF2B3, TUBGCP6, COL18A1-AS2, ATOSA, ARRDC2, NUFIP2, TTLL11, PTPN23-DT, UNC119B, RAMP1, WDSUB1, SNORD58B, HCCS-DT, FOXJ3, ENSG00000282988, KLHDC10, RNF168, ENSG00000230084, KCNK12, CC2D1A, TOMM20, THAP7, ANKAR, NUDT13, KCNC3,
CDIPTOSP, COPS8-DT, RBM17, RAD23A, GPRC5C, SNX30-DT, SC5D, FAM162A, LIN54, TXNRD1, EXTL3, LINC01285, ARFGAP1, CDKN2C, AC120024.1, CARD19, WAS, ACAA1, PDS5B, CSNK2B, AL358933.1, NFE2, CASZ1, NIT2, SLC2A1,
ENSG00000233797, SSX2IP, CBX8, TTC31, DOP1B, MCM5, ZNF3, SEPTIN7P2, ENSG00000254929, TMEM181, ASXL2, SIKE1, KPTN, MRPS31P5, AL117378.2, ZNF555, SACK1G, ANGPTL1, CRIM1, BUD13-DT, ANKLE2, ENSG00000236677, E2F1, AC135050.5, RNF169,
AC126763.1, PNPLA7, CBLN3, ENSG00000172014, ZNF76, CENPL, SPRYD4, RAB37, RNASEH2B, AKR1A1, SUGT1-DT, C19orf38, ENSG00000272438, HROB, COPZ1, NUDT1, ASNSD1, FAAH, COX16, ENSG00000276141, ASGR1, PODXL2, RPUSD2, VMA21, TCIM,
RNPC3, STK4, ATP23, RPL23AP82, QTMAN, CLTCL1, TMEM184A, ENSG00000229947, KHNYN, TMEM126A, ZSCAN31, SNHG11, OLFM3, ENSG00000253477, CLPP, AC090607.5, CIB2, IZUMO4, KMT2C, ENSG00000272172, CNEP1R1, SCIRT, LMNTD2, ENSG00000244879, WDR27,
AC022146.2, LARP4, CDT1, CPSF3, ALG3, SIK2, EHMT2, EOLA1-DT, TMPRSS9, LIG3, BAIAP2-DT, ENSG00000231170, LINC02363, ENSG00000256950, HOMER2, BACE1, PRR36, DCLRE1B, TMEM256, S100PBP, PAXBP1, ENSG00000283208, SYT8, CFL1, ENSG00000203441,
CD99, CLTB, NSUN3, ZNF425, PPFIA3, PHRF1, MZT2A, ZNF782, CASC11, MARK3, DDX5, AL132712.1, AATF, TOR1AIP2, PMM1, ZC3H6, PLK1, HYCC1, CDK12, GSDMD, UBE3A, PRH1, ENSG00000224916, AC025259.1, RPS9,
UNC93B1, SRP72P2, HS3ST2, ENSG00000262772, TRCR1, NUP107, TAF1C, PIK3C3, GEMIN2, LPCAT3, TRIP10, BRPF3, AEBP2, AKT2, ENSG00000204060, UBE2S, IQGAP2, PIGB, INAFM1, GTF3C2, TFRC, RNF123, FSCN1, CERS6, MSL2,
EEFSEC, MRM2, FCHSD2, PHYH, UBTF, DECR2, NAGPA, FLJ38576, TTC19, CLASP1, ASF1B, ASIC3, EIF2S3, TCAM1P, FANCM, INSIG2, ZNF252P, MED4, ENSG00000257155, ART5, NDUFAF5, RPS3, BARHL1, CEP83-DT, SLC24A1,
REPIN1, HPR, SH3TC1, C2, TET1, HNRNPUL2-BSCL2, FKTN, SMARCAD1-DT, ENSG00000279283, EEPD1, NCOA7, MCM3AP, GPR107, SPCS1, PRKRIP1, POLN, LOC105372295, NOC4L, ATP5MC1, GNB5, CMTM8, MTHFD2L, ANKRD65, C3orf52, TSPAN12,
ENSG00000228265, STARD10, CIB4, ZNF668, B4GALT7, SCUBE1, ATP1A1, AC118754.2, GRAMD1C, CALB1, SLC35B3, UBQLN1, IRF2BP1, AKAP17A, ENSG00000226900, NARF-AS2, FBXO38, LIG4, ANGEL2, BFSP1, MAFK, ENSG00000229498, DNAAF3, STK17A, TATDN3,
MAP1S, TAF12, PLEC, EPHB4, GDI2, SCN9A, ZNF862, PSMA2, ENSG00000233509, PFDN5, GSTK1, GARS1, AC005332.4, NSUN5, H4C3, TMBIM6, AMD1, BKGD, ZNF576, CCDC88C, TMEM45B, B3GALT9, FAM133B, STYXL1, RPL17,
GLT8D1, TTC9C, CCDC122, SLC17A6, TUT1, FAM86FP, ZMYM3, TRAF3IP2-AS1, CD164, ATL2, SPEN, TRPM4, NFKBID, ENSG00000184414, TMEM80, XPO5, SLC25A30, FBH1, SAXO1, PART1, NGLY1, AL353708.1, ELOVL7, ESYT1, LSM10,
CCDC9, SATB2, FAM185A, FER1L4, PPL, EIF2D, ENSG00000238287, RPL6, KIAA0513, FBL, CUEDC1, ROBO1, NOCT, THOC5, SLC16A13, SH2D5, RPAP3, NCOA2, RILP, G6PD, RBMS1, PHLPP1, ATP6V1A, RBL1, PRKAB2,
TLE3, AC074327.1, BX284668.6, AC027801.1, MIR449C, EP300, PEDS1-UBE2V1, ENSG00000253172, AAR2, SHLD2, ANKRD24, AL021878.2, WDR45B, CUL2, CARD10, PIP4P1, ADCK1, TRNAU1AP, SEPTIN8, GLE1, BUD31, ZCCHC18, SCN2A, UBE2B, SLCO4C1,
CRYZL2P-SEC16B, OVOS2P, IQSEC1, RPS4X, AOX1, TRMT10A, GCNT2, ENSG00000261242, BMPR1A, ADAM15, GADD45A, ENSG00000215483, C4orf33, ELP1, ENSG00000236352, VTRNA1-3, ARHGEF37, AC243585.2, SACK1D, APMAP, SEPTIN11, BEND6, MTFP1, IPO9, RALY,
SRSF4, AP2B1, SNRPB2, GAPVD1, CAMK2D, TFIP11, MAK, FKBP1A, DEPP1, ROBO3, OGT, SLC25A36, AL008718.2, TACO1, ZNF570, TMEM98, MAPK8IP1, MAN2A2, WDR62, PDLIM1, STK38, RUSF1-DT, SERPINA11, SLCO2A1, STOM,
TBX10, RNVU1-31, CDIP1, KPNA3, CAPG, TARS2, ENSG00000279879, LIMS1, FBLL1, PBRM1, HAUS4, LSM11, RNF166, ENSG00000275386, ERMP1, AC087239.1, GRIA2, UBAP2L, PRRT1, ELL, LOC105374308, RNF20, SH3BP1, PLSCR4, GPR158,
LMNA, RASL11A, IMPA1, GRHPR, MBNL3, AGGF1, CISTR, RMRP, CDK19, MIX23, SP5, NR1D2, NCOA5, MTFR1L, MIR3613, ENSG00000257135, PHF13, RGMB-AS1, NSMF, TAOK1, RN7SL736P, KRTAP3-1, SNRNP27, NOSIP, NPM1,
RAP2A, LIN9, MBNL1, SRP9, ZNF417, RAI14, SDE2, ZNF468, FGD4, USP14, MARK4, TRMT5, LAS1L, AP003306.1, ABT1, ENSG00000237601, ENSG00000230695, EXOSC4, SYNDIG1L, VPS13B, FHL1P1, SIDT2, MCFD2, PLXNB3, CCNT1,
RBBP8, FARS2, ANKRD20A5P, SSR1, ENSG00000214646, LINC01909, ENSG00000264630, ARSB, GTF2E2, NFKBIL1, UBASH3B, FAM131A, SNRPD1, PYCR1, HDAC8, ZNF594-DT, RFC4, GON7, BEND3, MTERF4, IL5, NCKAP5L, WIPI1, SNORD34, LTV1,
RPL28, MTLN, LRP10, GPANK1, TAOK3, ENSG00000105793, WDR53, COXFA4L3, PDCD7, TM4SF1-AS1, RN7SL132P, TNFAIP1, ANXA11, MAZ, PSMC4, ALYREF, DNAH14, QRICH1, PIK3R1, REXO4, FBXO45, USP34-DT, HCG15, ESRRA, ENSG00000223745,
G6PC3, C12orf76, RPS27, RPS6KB2, AP4E1, TDRKH-AS1, RPL37, SERPIND1, PYURF, ENSG00000186301, NSUN4, RAD52, AL139230.1, ROR1, CD55, TMEM234, C8orf82, PHKG2, AC007250.1, GADD45GIP1, LAMTOR2, PCGF3, CLNS1A, RNF130, CNIH2,
BCO2, ENSG00000223935, LOC124900322, CREB3, SCO1, CCN2, TAF4, RNF215, HSPA1B, FAAP24, SCLT1, CCDC117, GLRA1, CHAMP1, ITIH1, MIS18BP1, H4C16, TPRKB, NCOR1, VPS13B-DT, ENSG00000277782, BMF, GPX2, TAB1, TMC7,
GCNT1, AC022509.4, LINC01569, ACADS, ENSG00000267110, MYC, NUB1, CWC25, PURB, RN7SL356P, PFKFB3, FANCA, TXNDC9, CRYBG1, CWF19L2, NPEPPS, TUBB4B, WDR5B, DCDC1, ENSG00000279491, OBSCN-AS1, ABHD14A-ACY1, USP43, MARF1, CCNK,
UTP25, PIWIL2, MRPL46, MRPS23, AC005625.1, LOC124903031, POP4, CCDC142, SNORD54, ARHGAP11B-DT, DEFB1, PITPNA, SNX18, CNBD2, CALR3, EFL1, ENSG00000279886, PARP16, AC006064.1, CSPP1, CCAR2, EXD3, UAP1, FAM234B, ENSG00000272459,
ADAM28, CTDSPL2, TIMM22, IARS1, ITGB1BP1, ZER1, NANS, ITPR3, VPS33B-DT, SOX9-AS1, DENR, FIZ1, ENSG00000267477, LOC105369167, SLC4A7, SNRPA1, DNAJB9, TBC1D2B, RPS7, KIF18A, ENSG00000275688, SDC2, VPS16, GPHRA, SPON2,
PAN2, HAUS5, ENSG00000158169, MAN1A1, BSCL2, SLC7A7, ST6GAL1, ITGB1-DT, DGAT2, PLEKHM3, PRUNE2, RNASEH1-DT, RPL14, NDUFA6-DT, HPS3, C2orf42, PANX1, SHROOM1, RAB8B, ENSG00000215154, ENSG00000225880, MINCR, MIR3928, UTP14A, ZNF609,
WDFY2, SYN1, SQSTM1, PBX3, DNASE1, HERPUD2, MAP2K4, UFL1, LRRC37A5P, MTHFD1L, LOC124904072, ATG16L1, HDAC4-AS1, LRRC45, UGT2B10, R3HDML-AS1, WDFY3, SERTAD3-AS1, SORT1, ENSG00000263884, BAIAP2, WDFY3-AS2, LINC-PINT, SNAP23, ASIC1,
NR1H3, ALCAM, NSFL1C, TEAD3, VPS36, ALG10B, H3-3A, LOC102723324, RPL35AP17, GTF2E1, MAB21L3, ASB8, ENSG00000223653, ENSG00000228175, VESTAR, ELF3, FLII, HM13-AS1, TXNDC17, MIB1, RPS29, NOMO2, STEAP1, AC003101.2, AL160313.1,
MSTO1, MCF2L, MRPL1, UTS2B, NDUFA13, COMMD7, PIP4P2, VDAC3, XRRA1, ZFP69, CCDC159, OAZ1, METTL16, FTCD, BCAR3, PITPNM3, GTF3C6, DNAI7, LLGL1, FANCL, NLRP12, POLR2J3-UPK3BL2, ENSG00000273734, ID3, ZFAND3,
DDX1, APOC2, SLC39A9, PRIMPOL, ZNF56P, SH3BP2, EHD4, LOC105375992, AP001178.1, CEP95, AC005696.1, CPSF6, GABARAP, FKTN-AS1, FLNB, HSPB1, ENSG00000266929, HSD17B12, TMED8, PFKFB3-AS1, YAE1-DT, SRRM5, AAGAB, AP1G2, HTR1A,
SAFB2, RRAS, AP4M1, SLC7A11, ZNF775, MARCHF4, NOTUM, ENSG00000244255, ATP7B, PUF60, LONP1, COX8A, ZHX2, NCBP2AS2, ATAD5, SLBP, LRRC71, MIR3663, AL031665.2, ENSG00000235010, DNAJA1, LGALS8, LRCH4, DNLZ, POLR2C,
AP000769.2, TMEM167B, MYRF, BPHL, ATIC, EML6, PRLHR, RBPJ, ENSG00000279650, CDR2, AL513165.1, CBFA2T2, BBS12, VPS29, FAM193B, AP003119.3, TAF5, ENSG00000144455, AC008438.2, TRMT2A, ZNF438, PYGO2, CDC37L1, AC009093.2, DDX18,
PXMP2, HMGB3P22, SVOP, ZNF12, ING4, IMP4, ENSG00000226314, AC233280.1, ENSG00000272663, MIXL1, PRMT1, ENSG00000272752, CST3, UBE2V2, SLC22A31, AC009126.1, RBMX, SEC22B, AGPS, ARL15, HMGB1, ZNF385C, OAF, ENSG00000257878, RDH10-AS1,
SLC2A3, MARCHF9, ENSG00000256028, ASF1A, ZNF653, AC145207.7, RFNG, AC009961.1, ZNF232, RN7SL1, WDR87, FAM21EP, MCM4, KICS2, LINC01270, SLC35D1, TSSK3, CENPK, RTTN, INPP5A, TNS2, SNU13, TSHZ1, NDUFA9, LRP12,
SMAD6, KIAA1217, IFITM2, ENSG00000261574, IGDCC3, NAGS, BCRP2, CTDP1, MRPL50, CNOT12, KIF18B, CRIM1-DT, ETV2, TMEM38A, SOX6, GPI, POLR2J, UTP11, RPL21P43, YWHAZ, JAG1, COX7C, EP400P1, AC010327.5, SNRPA1-DT,
ZNF638, DLGAP4-AS1, COX6B1, EXO5, ENSG00000260678, ENSG00000228327, KRT7, PAXIP1, H2BC17, FGG, SKIC3, YWHAE, ENSG00000227790, TRAPPC13, CPNE8, KIAA0753, YWHAG, NEK4, PRKD3-DT, ZNF524, ENSG00000229143, AQP7, EZH2, AC110769.2, KCNQ1OT1,
PPWD1, MTTP, ZBED8L, TBC1D9B, ABCA17P, HIST1H3B, SLC30A7, ZNF787, STKLD1, PLOD1, CCDC32, DIS3L2, RNY3, MAP4K4, ZNF501, DNAI4, RMI1, NUP188, AP003128.1, NEDD4L, CCZ1, RNF34, AC093512.1, RBM18, CDR2L,
NDRG2, AIFM2, COQ9, B3GAT3, SCARB1, PUS1, EPHA1, ZZEF1, RAB42, VIL1, GRPEL1, TBPL1, HDAC5, VPS35L, RNF220, GPHRB, ZNF274, AL020996.1, AFF4, PHC3, OLFM1, ENSG00000228293, TFB2M, ENSG00000280152, RPL10A,
AKR1C1, PRH1-PRR4, U8, SLC38A9, TRBV29OR9-2, NKIRAS1, ENSG00000264538, OSBP2, ACADSB, WDR1, TECPR2, PEX14, EIF4E2, DTNB, RNGTT, RPS11, ERLIN2, WDR35, AC018761.2, KRT18, DPH5, PKP3, AGO2, ZBTB11-AS1, CYP2E1,
RPL31, FOXO1, STK25, SREBF1, VWA7, KIF14, LINC01844, GSTA4, COX6A1, APP-DT, AC242426.2, PPA2, NEDD4, OXA1L, PPP1R13L, TEX10, ASPHD1, TJP3, PHLDB3, ALAS1, SRP68, H1-10, RXRB, AIMP2, DDX10,
AMDHD1, TSPAN3, NFIB, NEURL2, SERPINH1, MYCBP2, HGD, TP53INP1, MIR7-3, MTHFSD, DNAAF5, ZSCAN12, RAB1A, FLT3LG, BPTF, TEAD1, SEMA4C, NRSN2, ZC3H10, SDHAP1, LACC1, MSX1, ENSG00000273004, HEXIM2-AS2, YARS1,
PYROXD2, GIN1, WASHC2C, ERAP1, AC020931.1, ADD3, EXTL3-AS1, PDSS2, CCDC144CP, GLRX2, PSMB3, ENSG00000262660, MTG2, TAF1B, POLR3E, GRIK4, COMMD6, SNAI1, RAB11FIP5, AL596094.1, SLC25A44, ENSG00000274874, ENSG00000206828, AC084018.1, ENSG00000279799,
MIDN, TIMM29, CITED2, ENSG00000272277, LINC02950, AC004771.3, IKZF5, PIERCE2, MRPL24, EPM2A, AC017104.3, AL359878.1, PATZ1, HAUS8, MICA, POTEF, CDIN1, RETSAT, ZFAND1, LMLN, ACTN1-DT, TMEM138, PPEF1, CGB1, CWF19L1,
AC009087.1, ENSG00000228432, AC106028.2, RAB2B, USP19, PIEZO2, ANKRD11, LINC01600, GLOD4, RPS6KA3, CHPF2, ENSG00000280129, PPFIA1, BMS1P4, RPL15, SYS1-DBNDD2, SLC9A3-OT1, TSGA10, STIM2-AS1, ENSG00000233483, ENSG00000214265, ZNHIT2, ENSG00000272562, AC034102.3, MASP2,
EPHA5, MLXIPL, SUGP1, DNER, RHOA, CDADC1, MAHAC, MAGOH-DT, ALDH2, LRRC3-DT, TASOR, LINC02944, N4BP2L1, ENSG00000213204, ENSG00000237166, RNF2, PCYT1B, SMIM30, UCHL5, SLC4A2, ANKS4B, GLYATL1-AS1, CHP1, RPL34-DT, AC018653.1,
VPS26C, CPSF4L, KLHDC2, POLE4, PSMB7, LDB1, EXOSC6, ENSG00000111850, CCNH, SETD3, ZNF28, MIR4515, RAB33B-AS1, ARL6IP1, INO80B-WBP1, RHOB, PPP4R2, FLNA, ENSG00000273154, YOD1, SLC9A1, MYOM3, TNK1, TTLL5, ACACA,
TMEM63B, GORASP2, RPL13, HNF1A, PTTG1IP, RMP64, THAP6, FARSA, HCCS, PSMA6, PSMF1, ANGPTL8, FMNL1, EXD1, SMPD4, MTSS2, TAF10, AC022706.1, RPS20, RNF24, AC005280.1, PPP2R2A, ENSG00000256646, RPL9P14, LRRC47,
TNFRSF10D, ENSG00000255508, ARHGEF18, ANXA2, EIF3F, CCDC82, PRPF19, RN7SL525P, DHX30, DALRD3, TSLIG1, SMG1P3, TBL1X, PCBP1-AS1, LMBRD1, CFDP1, MIR22HG, TBCB, RGS3, FBXO30, FBF1, AL449266.1, BTBD7, ZNF581, CCDC85A,
C1orf52, RBM12, TLNRD1, OSBPL9, SARS1, ENSG00000268858, H1-9P, CHD4, MAP3K14, TEX14BP, SLU7, ENSG00000240216, RMND1, RAB5B, ERCC4, ENSG00000272896, ATP5MF-PTCD1, ZNF629, ENSG00000224032, ENSG00000267314, AC008875.1, HOOK2, CEBPG, RALGDS, COPS8,
THADA, CBX5, TCERG1, AKAP13, PSMD9, YPEL2, MST1, RRP1B, MDN1, CLEC16A, DDIAS, BTG2-DT, GDPD1, CES3, NDUFS3, DR1, SDAD1, NAGLU, LONRF3, EIF2B4, ORC3, SYT9-AS1, ILK, FERRY3, TJP2,
HHATL, SLC39A4, USP9X, NELFE, TCTA, RBM28, ENSG00000259349, MIR320A, APLF, PNN, PHKA2, ENSG00000262481, PNPLA2, ENSG00000272523, U2SURP, PPP1R21, ERI2, SGSM2, USP42, PLA2G6, ABCA15P, CPE, FAM120B, ZNF232-AS1, PARGP1,
TMEM170A, AC105137.2, ENSG00000165121, NHLRC1, PNPLA8, MAU2, FAHD1, TACC3, AC091062.1, TCFL5, LOC124906194, DUS2, RPS8, GLS2, LOC101929566, RCOR3, EIF3D, VTRNA1-2, HSD17B1-AS1, STARD9, CNST, LOC124900399, ZNF367, ANO3, POLR1B,
AL355303.1, TRIM35, AC134349.1, ZNF140, LINC02722, TPST1, COMTD1, GTF2A2, ZBTB26, CEP164, RIN1, RPS21, ST13, CIDECP1, CARNMT1, ENSG00000267335, CDCA4, Z93241.1, C19orf44, ENSG00000280277, SLC36A1, AGRN, NEMF, SAC3D1, COL9A2,
DIXDC1, CAB39, RUSC1, FBXO24, BTNL12P, LRRC1, CNIH3, ENSG00000223635, KIFC3, PRR14L, TRIP4, PIGP, HSD17B2, CEP104, CLCN7, PRO1804, NOP2, KDM5B, AARS2, LOC124904890, ECD, GFM1, LINC01451, MED22, ZHX1,
FAM107B, AJUBA, TOPORS, AL049597.2, ST20, CNTRL, GINS3, SH3PXD2B, TUSC2, PPIF, DYNC1LI1, TTC7A, ABHD13, RUNDC3A, MCTS1, TMEM30A-DT, CDH24, MLYCD, ADAM11, ARLN, NOL12, HDDC3, NDUFA12, OTUD7B, ZNF23,
AC051619.8, SNORD43, PGAM5, AC008608.2, AGAP3, CYP1A1, SNX15, ALG13, CHD9, RPS13, PDK4, ENSG00000279840, FBXO4, ENSG00000259467, PLA2G4E-AS1, MRPS21, HSPE1, TSKU-AS1, MFGE8, AL023881.1, RPF2, ZNF184, GOLGA8A, DEK, ZMPSTE24,
TOLLIP, ZNF292, DNAAF8, UBR3, SLC25A45, RPS21-DT, RNVU1-2, NCBP2, RAB31, ENSG00000277922, SPATS2, OR7E14P, ID2, NDUFAF8, ENSG00000231703, CCT2, TRA2A, RCL1, HERC4, ENSG00000254699, STAR, TK2, VTN, SYT5, MRPS18C,
PAQR9-AS1, YIPF1, ANKRD46, LINC00216, SLC7A6, BCL7B, MORF4L1, LAMTOR5-AS1, COPS7B, NDST2, HIC1, COL26A1, ESAM-AS1, FRG1, GATAD2A, HPN, CFB, LRWD1, NEAT1, PCBP2, BCL7C, OSER1, ENSG00000230021, ZFP37, RBM14,
DNAI1, ANAPC5, RRP15, NUP153, TMOD3, PCNX1, CPB2, ANKRD13C, ANKRD55-AS1, GLUL, RAD1, VMA22, Y_RNA, TKT, RTL10, ZNF20, ENSG00000164053, LMNB1-DT, ARB2A, COA6-AS1, UBALD2, LTBP1, FBXL6, AC005229.4, NUP35,
ERFE, CSNK1D, VPS72, ABCA3, PPP1R37, LIN28B-AS1, RPL8, FCF1, ANKRD36C, PTK2B, ENSG00000232022, ENSG00000238123, RANBP3-DT, LMTK1, SNORA16A, AP002761.4, LRRC51, RGS12, UBE2A, MRM3, ABHD12, ZNF664, ELOVL3, ENSG00000273345, GNG4,
TESK2, SCGB1C2, NQO2, CHD1L, NIT1, NDUFAB1, ENSG00000260213, CIMIP6, AGK-DT, AC112220.2, SNHG20, MIR1322, SLC2A14, ALOXE3, CPD, PPP2CB, APOA1, CCDC112, LGALS1, CD68, ANKRD37, GLUD1, ENSG00000253047, ENSG00000124593, RBM23,
MIR1302-3, ASCC1, ENSG00000237854, MAT2B, RPL17-C18orf32, ITFG2-AS1, CDC16, NEK5, RERG, XRN1, TMEM222, MBD3, ITPR1, SOCS4, RPS10-NUDT3, GTF2B, ENSG00000271099, COL1A1, SPHK1, PRDX1, GLMN, GAK, DDX19B, AC007780.1, ADPGK,
TENT2, MEST, PTPN12, PPT2, IFT74, MIR4727, ENSG00000258311, NKRF, TCOF1, TRAPPC3, IFT38, LHX6, POFUT1, PCNX4, GNAS, EMILIN2, GLIS2-AS1, DOT1L, ENSG00000140650, MTMR2, TMED1, ZNF256, SYT17, PPARD, FAM193A,
TRMT6, ZMIZ1-AS1, SKIC8, SNORD55, RNF149, OTOP2, GSTCD, ENSG00000250299, TRAPPC9, ELOVL2, LDHD, CEBPZ, ABHD3, ZSCAN26, MOCS2, AC010271.2, SERTAD2, ENSG00000254854, PRMT9, TTC23L-AS1, AC090229.1, ENSG00000227946, CLIC4, AC114956.3, IDH3A,
HIRA, SLC35D2, MCM3, LOC101929408, RAB8A, MGAT5, TMEM50B, LOC729732, EFR3A, CDKL3, XXYLT1, HAGH, ANXA5, RPSAP31, DNAJC25-GNG10, SIX5, PRMT5, LMNB1, SMAD3-AS1, SEC24A, FZD1, MARK2, COX7A2, H2BC21, ENSG00000256594,
FAM227B, TOR1AIP1, ZNF724, MIR618, ENSG00000225806, CYP20A1, AAMDC, LOC124901355, FBXO43, KLHL28, TARBP2, DCUN1D2, INTS1, KIF16B, ENSG00000218617, ENSG00000275395, RBM15B, GPR37L1, CISD1, RAD54L, DIAPH1, ZNF496, TMEM106C, UEVLD, CLTC,
GPR146, JUNB, ENSG00000276116, SACK1H, ENSG00000228782, RUSC2, CDH23, CCDC92B, KATNA1, APLP2, FMO4, ITGA9-AS1, CNPPD1, SLCO4A1-AS1, SLC60A1, ZNF165, MCU, SEMA3D, GGACT, SLC37A4, UBXN2A, PRKCQ, ENSG00000247324, ENSG00000115239, UBE2Z,
DLL1, APOA2, PKP4, UGGT1, CRYZL2P, LHFPL4, MRPS33, DST, IPO9-AS1, CHST15, FBXO32, KCNH6, ACYP2, PGGT1B, POGLUT1, ZHX1-C8orf76, LGR5, PIAS3, FKBP4, EIF2B2, ALDOC, SIX4, EIF4A1, CCDC57, ALKBH3,
IQANK1, FAAP100, ENSG00000214900, RHOF, HASPIN, ENSG00000278952, OGFOD2, NF2, CDK5RAP1, NUP214, UBE2R2-AS1, SEC31A, TLL2, GOSR1, ATXN2L, NOL10, ANXA2R, ENSG00000256164, C4BPB, CSTPP1, PHYKPL, PDGFRB, LIN28B, SNURF, LOC124903387,
GLUD1P3, ARMH3, DDX19A, LRP4, TAMM41, TLE1-DT, ELAC1, DDX27, SNHG17, PLPP5, CCDC85C, RNPC3-DT, CDKL4, PPP1R9A, TM4SF1, ZNF594, CDC37L1-DT, ZFP41, FUT8, SAMD4B, POLH, ZNF284, ZBED5-AS1, PPP3CB, KRAS,
TDG, AC090912.1, ZNF341, RCC1, ACP3, ABTB1, ENSG00000164616, PRECSIT, FNBP1L, DCUN1D4, GPS1, VNN3P, PHF1, DHX32, RASD1, IL40, KIAA1586, LYRM1, ARHGAP19-SLIT1, RAB4A-AS1, LINC02593, NCBP3, DELE1, MZT2B, RHBDF1,
SPRING1, ARHGEF1, TBX6, ZNF649, SRSF6, ENSG00000176933, MIR1538, PPP2R5E, MARCHF7, FSD1, PDGFB, ENSG00000280046, ENSG00000260352, STIM1, IFRD2, KEAP1, STAT1, TMEM51, CNNM2, LOC100507250, ZBTB20, SLC25A10, EPB41L5, HM13-IT1, POR,
SNHG7, SMARCD2, DAPK2, SEMA4B, CPT2, FKBP2, SLC13A5, ENSG00000259424, THAP8, AC005920.1, ACSL3, LINC01089, MRPL21, ENSG00000236816, DHPS, HNRNPUL1, FBXO31, ENSG00000272556, TGFB1, STX2, SEPTIN10, ARMC6, MRPL30, F2, ENSG00000257355,
SMAP1, GXYLT1, ENSG00000197536, AL451085.1, UNC79, YJU2B, FAM43A, ENSG00000283528, CDC73, EIF3B, PSMB10, NCAPG, SGTA, RETREG2, SHFL, FN1, HSF4, AC002310.4, ENSG00000229931, TMSB10, DENND5A, SRP19, NOM1, DDIT3, ATAD2B,
CFI, LOC102724023, SNHG12, CD274, PSMA3-AS1, TMEM134, LAMP1, MAPK8IP2, AC116025.2, AP1S1, AC010907.2, PIAS4, ZNF83, TZMP1, TUBB3, DNAJB6, PTPRN, AC092143.2, RBM26-AS1, IL9RP4, ZNF268, EIF2B5, ABHD8, AL023803.3, SF3A3,
SERPINB1, ARF3, TNIP1, DPP9, AC008735.2, VSIG10, HOXC6, CHCHD1, FZR1, SIRAL1, AP001267.1, IL34, MRPS22, TRIM62, HIST1H3C, PLPPR1, AIRIM, UBA2, TSR1, HLTF, RPL38, GHRL, UQCC4, SULF2, PRSS12,
WDR36, ENSG00000232874, WDR81, CAMTA2, ZNF593, KLHL12, MRPL40, SRARP, NFIX, GPRC5B
